Kinase: PKN3 (protein kinase N3)
Organism: Homo sapiens
Source: KEA3, HIPPIE library
Content: binding partners from HIPPIE

Interacting proteins (75):
GOLGA5, ZUP1, HNRNPH2, PPIA, CDH5, PCDHGB1, APBA3, PPP2CB, RABEP1, RABGEF1, TUBA1A, NUF2, CPSF3, TGFBR2, YEATS4, DEF8, TUFT1, PLD1, RPRD1A, DHX40, MAPT, EIPR1, BMAL1, KIF20A, CAVIN1,
PHLDB3, IL17RA, RHOA, TSPYL6, DZIP3, MAS1, TUBG1, HECW2, CCDC122, THAP11, GIT2, STRN3, HNRNPU, PTGER3, NUDCD3, GIT1, CCDC93, VPS51, HDAC6, HMG20A, PSMD9, TFPT, STRN, EFNB3, MOB4,
OIP5, NCKAP5L, RCOR1, SKAP1, TUBA1C, PKN3, HAVCR2, PPP2CA, VPS53, VSIG4, SKA1, HAUS6, UBE2A, ZNF785, ITGB3BP, PHF21A, TRIM29, P4HA2, ARHGAP26, ARHGAP10, MAX, HNRNPD, EFNB2, GRIPAP1, CLOCK
